microRNA set: MGEA5
Species: Homo sapiens
Database: miEAA, NPInter precursor

microRNAs (3):
hsa-mir-196a-2, hsa-mir-98, hsa-mir-30c-1
